# Chromosome 12

Organism: Homo sapiens
Source: miEAA, miRBase Chromosomes mature

microRNAs (112):
hsa-miR-4494, hsa-miR-1293, hsa-miR-920, hsa-miR-6762-5p, hsa-miR-7106-3p, hsa-miR-1252-5p, hsa-miR-7107-3p, hsa-miR-10527-5p, hsa-miR-4472, hsa-miR-7106-5p, hsa-let-7i-5p, hsa-miR-6763-3p, hsa-miR-4701-3p, hsa-miR-3612, hsa-miR-1251-3p, hsa-miR-6760-5p, hsa-miR-6861-3p, hsa-miR-616-3p, hsa-miR-4498, hsa-miR-7844-5p, hsa-miR-6502-3p, hsa-miR-1827, hsa-miR-6505-5p, hsa-miR-3657, hsa-miR-1178-5p,
hsa-miR-7851-3p, hsa-miR-548z, hsa-miR-26a-5p, hsa-miR-6761-5p, hsa-miR-9902, hsa-miR-619-5p, hsa-miR-5188, hsa-miR-6074, hsa-miR-4700-5p, hsa-miR-548c-3p, hsa-miR-4699-3p, hsa-miR-6758-3p, hsa-miR-3649, hsa-miR-148b-3p, hsa-miR-3913-3p, hsa-miR-6757-5p, hsa-miR-5700, hsa-miR-3908, hsa-miR-331-5p, hsa-miR-1302, hsa-miR-26a-2-3p, hsa-miR-620, hsa-miR-492, hsa-miR-6758-5p, hsa-miR-1252-3p,
hsa-miR-614, hsa-miR-3913-5p, hsa-miR-616-5p, hsa-miR-7107-5p, hsa-miR-196a-5p, hsa-miR-6502-5p, hsa-miR-9898, hsa-miR-1228-5p, hsa-miR-613, hsa-miR-4699-5p, hsa-miR-6505-3p, hsa-miR-1178-3p, hsa-miR-4698, hsa-miR-4302, hsa-miR-3922-5p, hsa-miR-3059-5p, hsa-miR-6759-5p, hsa-let-7i-3p, hsa-miR-4701-5p, hsa-miR-4304, hsa-miR-3198, hsa-miR-3652, hsa-miR-135a-5p, hsa-miR-548c-5p, hsa-miR-4496,
hsa-miR-6880-3p, hsa-miR-615-3p, hsa-miR-1291, hsa-miR-3059-3p, hsa-miR-3922-3p, hsa-miR-8072, hsa-miR-141-5p, hsa-miR-6880-5p, hsa-miR-619-3p, hsa-miR-1251-5p, hsa-miR-3974, hsa-miR-615-5p, hsa-miR-1279, hsa-miR-4497, hsa-miR-3685, hsa-miR-6757-3p, hsa-miR-617, hsa-miR-141-3p, hsa-miR-6861-5p, hsa-miR-331-3p, hsa-miR-618, hsa-miR-1244, hsa-miR-200c-3p, hsa-miR-196a-3p, hsa-miR-135a-2-3p,
hsa-miR-4303, hsa-miR-6762-3p, hsa-miR-4495, hsa-miR-148b-5p, hsa-miR-6763-5p, hsa-miR-4700-3p, hsa-miR-6760-3p, hsa-miR-200c-5p, hsa-miR-6125, hsa-miR-6759-3p, hsa-miR-6761-3p, hsa-miR-1228-3p
